Organism: Canis lupus familiaris
Source: Gene Ontology annotations
Aspect: biological process
Evidence codes: IBA biological aspect of ancestor; IEA electronic annotation

Genes annotated directly (2):
- NIN (ninein): involved in, IBA; IEA
- SEH1L (SEH1 like nucleoporin): involved in, IEA

GO term: centrosome-templated microtubule nucleation
The 'de novo' formation of a microtubule, in which tubulin heterodimers form metastable oligomeric aggregates from the centrosome.
Identifier: GO:0090222
Parent terms: is a microtubule nucleation by microtubule organizing center
